# Hepatocyte, Liver, Hepatocellular Carcinoma

Organism: Mus musculus
Source: CellMarker 2.0
Tissue: Liver
Condition: Hepatocellular Carcinoma

Marker genes (1):
- Krt18 (keratin 18): reported as CK18; experiment (PMID 25447507)

Cell Ontology: CL:0000182
Papers: Cell expression patterns of CD147 in N-diethylnitrosamine/phenobarbital-induced mouse hepatocellular carcinoma. Journal of molecular histology 2014 (PMID 25447507)
